Organism: Homo sapiens
Source: ENCORI (starBase), predicted sites supported by Argonaute CLIP-seq

Targets (1069):
DLST, ANXA7, HMGA1, PDE3A, ANKRD27, AC093884.1, JRKL, TMEM97, DLG5, SYT11, GID8, RIC1, UFM1, SPTY2D1, EIF4A2, SELENOF, YOD1, ZNF598, RBM26, ZBTB39, POU2F1, COLGALT1, SERINC3, GAB1, PRKAA1,
SON, SMIM13, ZBTB4, EIF3M, ASH1L, GOLGA3, SOCS4, HIBADH, DTNA, UBQLN2, AC132217.2, ZBTB20, NREP, CNP, SCRN3, FLRT2, CCSER2, DHX35, CTDSP2, RDH11, NCOA4, ANKRD13A, PRP4K, FZD3, EBF3,
SLC9A6, NOAZFP, BCAS2, PLAG1, CEP85L, FNBP4, TET3, BBX, INTS4, REV3L, KCTD3, BMP2, RPS21, NDUFA12, MGA, ATP8B1, MTHFD2, YWHAQ, CTNNB1, CPOX, EPG5, DDX17, NCR3LG1, MEIS2, FAM120A,
PFN2, UBR5, KIF11, TAF5L, ZNF503, LANCL3, ZBTB34, ARID1A, AASDHPPT, TMEM9B, TRIAP1, KMT2C, ZZZ3, KLF3, INSIG2, STRN3, SKI, NAGA, LARP4, PKN2, PERP, ALDH3B2, DARS2, SLC30A10, TJAP1,
HYCC1, FAM76B, ACER3, CIT, SMCO4, TIRAP, CCNE2, ZFPM2, ARRDC3, NR2C2, KATNAL1, BTBD1, CLIP1, LRRC59, TRPS1, CYB5B, PMP2, IGSF3, HECTD3, RBL1, SPTAN1, PRPS2, SLC35A5, RNF138, CLCC1,
ATM, TRIP11, TNRC6A, EXOC7, SLC20A2, SLC35D1, ZNF689, CHD6, PRKCH, SYNGR2, BCL11A, AL358472.7, PALM2AKAP2, TACC1, MAP3K20, FTSJ3, FERMT2, STAT1, H3-3B, SGMS1, RPRM, LYST, RAPGEF5, PDPK1, RAPGEF2,
ZBTB21, METTL8, PHC3, PGP, DNAJB5, MITF, DDX46, SLC71A1, INTS2, DDIAS, UBE2E1, STK40, DUSP1, GNG10, NSD2, RASSF2, WDR18, CLCN5, GSTM3, NOTCH2, XIAP, UBL3, PYCR2, LCOR, FUNDC1,
TAOK1, ILK, TPM4, PTBP2, MAPRE2, COL5A2, TMEM65, KCMF1, ERI1, TEX15, MTOR, FAM168B, SYNM, FAF2, PTBP3, MDM2, MEAF6, PCYOX1, TMED2, KDM6A, ATP6V1E1, RNF34, MED13L, RBM12B, HNRNPU,
MICAL2, YTHDF2, CUL4A, NDUFA10, MYH9, SMC1A, IL13RA1, MAP1B, MYSM1, CBX5, DCUN1D1, NID1, TLK2, DUT, RO60, SPRY1, PPM1B, TIPARP, ADD3, XRCC5, CDC42BPA, ADIPOR2, ZDHHC17, AZIN1, NRAS,
RNF152, HERC4, MAGI2, SMARCE1, MAP3K1, BCAT1, GLIPR1, TAPT1, NUCKS1, MAPK1, ZNF652, UPRT, CSNK2A1, CIAO2B, TRIM44, ZFAND6, GPD2, MIER1, NT5DC3, OLFM3, IGFBP3, STK4, GRPEL2, TFAM, FAM3C,
PGAP1, BTN3A1, ANGPT2, ZNF257, WASHC4, PIP4K2A, CASZ1, AC013477.1, THSD4, HSDL1, TMED10, STX7, TRIM22, KLF12, SPTSSB, ITPR1, KCNJ2, JPT1, KLHL7, MEIOC, CGGBP1, RCAN1, SLAMF1, CCNG1, ABCG2,
PPFIA1, CTDSPL2, RELN, PHC2, TOGARAM1, HNRNPA0, PEAK1, ELOVL5, RSBN1, OST4, SLC4A10, CCT2, TWF1, TRPM7, ACAT2, ELOC, USP3, TNPO1, PIP4K2C, UBXN2B, GPR37, TECRL, INO80D, PRRC1, C1orf198,
DNAJC6, CDC42SE1, GIMAP4, PDPN, BCLAF1, CCPG1, PURB, MOB4, DYNLT1, PHACTR4, SOAT1, ADAM10, CHRDL1, FOXN2, PPP1R2, CSNK1A1, SLF2, NCOA3, PRKAA2, TFF1, FAM107B, FGFBP3, SGTB, UHMK1, MTPN,
TSC22D2, TMEM64, ZFP1, GOLPH3, CTBP2, SLC38A1, FAM171B, ACVR2B, RABL3, MBNL1, SFXN1, SENP6, ANK2, PPP2R1B, HBEGF, XIRP2, MED13, SEC24A, PHLPP1, DPPA4, BNIP2, KCTD12, CNTNAP2, ZNF557, LIN28B,
HLA-DQA1, MTMR4, ZBTB7A, LMO4, SETD5, TPM3, JARID2, ANKRD11, CLPB, DDX5, DENND5B, SLC7A11, UBE2V2, DSE, CNTLN, SDHD, ZNF778, ANXA1, MTMR14, RANBP9, TMCO1, MKLN1, CTCF, RFX7, SOBP,
THOC7, ANP32E, COQ7, ZBTB18, CHML, STEAP2, OSBPL8, ERGIC1, NT5E, CHST3, ITGB3, FBXO3, ISOC1, PCDHAC1, B4GALT5, COL4A1, HMGB3, HAS3, KDM3B, ECT2, IFT52, CARM1, TM4SF1, OCRL, SCN2A,
SIX5, CHRM3, CCDC14, UBN2, OPA1, ANTXR2, IRF2BP2, NCAM2, NAB2, ADAMTSL1, SLC6A15, SRGN, CMTM6, RAD51C, DUSP3, HNRNPF, LAPTM5, KDELR2, MAN1C1, PNISR, H2AZ2, ZFP91, VHL, TAX1BP3, RRM2B,
TMEM184A, SAE1, NAPB, B4GALT1, SUN2, IGF2, BMPR2, ENPP4, SPARC, ACLY, MAP2K1, CDON, PHTF2, PIK3R1, EFR3A, FOXK1, UBR7, DNAJC25-GNG10, NUFIP2, GABRB2, FZD7, ERC1, PDSS1, ZNF678, TEAD1,
LONP2, GLO1, SLC2A3, SECISBP2L, PRKAR1A, MPZL2, PDK1, ACTR3, SMCHD1, PAFAH1B1, PITPNB, DPYSL2, ANTXR1, DDAH1, TMTC3, ZNF106, MAPK6, SEMA3D, STT3B, AP3S1, SORBS2, LPAR1, SACM1L, C5orf15, EMP1,
SOCS6, SYNJ2, NPHP3, GFPT1, MGAT5, LANCL1, PBX1, CLSTN2, DCAF16, CTNNA3, MLLT10, CBFB, NSMAF, NUP160, LUM, AGO1, CCNJ, DYRK1A, MAP2, APMAP, GABARAPL1, ATP11C, OSBP, ATP11B, RPS6KA3,
TFCP2L1, GGA3, AFF4, SETD7, RBFOX1, RASA1, HACD3, VPS13C, NAMPT, ZBTB41, RP2, CD93, ATP13A3, PRR14L, TNRC6B, ATP2B4, BPNT2, FAM171A1, MAP7, EID1, CPS1, CACUL1, MIA3, WTAP, IPO9,
CRY1, TIAL1, WAC, SALL1, DDX3X, WDR82, SLC16A9, MID1, HSPA13, OAZ2, MCMBP, FLVCR1, ELAVL1, POGZ, POC1B, YTHDC1, ITM2B, BNIP3L, SNIP1, PUM2, TUBA1A, ZNF507, CMPK1, FBN1, QRFPR,
C6orf120, HIPK3, LPP, ONECUT2, MMP16, RPL27A, CDV3, NACA, ZC3H12C, ALDH3A2, CERS2, RPA1, KIAA0319L, NDFIP1, PDS5A, TIA1, AC006064.6, TMEM245, CAND2, TXLNA, OSTM1, KLF5, KRAS, FNDC3B, PRDM2,
RPL15, PPFIBP1, ZNF292, FZD4, FLI1, PRDM13, MRPS23, ARL8B, EPC1, XK, CCDC124, CD81, HNRNPA3, NR1D2, CALCOCO2, POLR1F, SLC22A23, ELL2, C1QL3, MRS2, ASCC3, EDEM1, CBL, ACBD5, TRIM2,
EAF1, M6PR, DCTN4, TMT1A, SIKE1, KRR1, PLP2, KMT2E, ANKH, EVI5L, RNF144A, RHOQ, HS3ST1, RNF213, HOXB8, FYTTD1, HLF, MAP2K4, EEA1, VPS35, ABHD6, CFL2, WWC1, COMMD2, PPP1R7,
PDE4D, POLR3F, CHD1, BCL2L1, NCOA7, ZFYVE26, KANK2, ADO, STX3, ANKRD17, CDK13, OSR2, ALDH18A1, RRM2, MLLT11, NCK2, ZNF451, SLC17A5, SYT1, CDC50A, SLC39A1, MON2, AGPAT5, HNRNPA2B1, LDLR,
N4BP2L2, CMTM8, DIRAS2, LMAN1, COQ9, BCL7B, ZNF200, GABRA4, PURA, FRAT2, ALCAM, TIMP2, FGD1, RUNX1, BCAS3, ZSCAN9, DLG1, TOLLIP, NSD3, MPRIP, SLC25A38, CALU, ELF1, SERTAD2, GNAQ,
DICER1, TMBIM6, VGLL4, TRIM5, MTSS2, CCND3, ACAP2, BAG2, SRSF6, TTC3, RBPMS, ARPP19, MUCL1, RNF103, PAWR, PDLIM5, TIPRL, MED24, WWC2, BCL11B, ACSL3, USP31, HSPA9, KHDRBS1, MEF2C,
PEX13, GSTK1, ZFP36L2, CPD, ZNF217, HYCC2, SAMTOR, KALRN, ST8SIA4, PPP2R5A, SGMS2, DCP2, RAB14, PGRMC1, TBC1D2B, ADCY9, TUB, KPNA3, ZNF800, ATP2B2, CPEB2, IGF1R, ASB1, DMXL2, BICDL1,
UST, VMP1, ZNF398, RAB25, CALD1, BSG, ZDHHC21, PAM, EXOC5, MXD1, LARP7, RAP1B, STX6, TMEM214, AL110118.1, GNS, HOXC8, CAMK1D, C19orf25, TMED9, STOM, CAPRIN1, RARB, ZCCHC3, EIF4G3,
SIM2, FBXL18, CD109, SH3BP4, TFRC, EDEM3, PALLD, ING1, ABI2, GOPC, DESI2, SEC61A1, ZFX, RPRD1A, AHCTF1, FAM111A, ENAH, KRT7, SNRNP48, JAK1, JPH1, ZNF655, RHOBTB3, COG3, TYMS,
ZNF45, ABLIM1, CREBZF, PLAT, PATL1, MORC3, ANKRD16, GRHL2, VCP, SLC1A2, ARHGAP32, ZFYVE16, CAMK2N1, MRPS27, LRRFIP1, WDR55, SEPTIN8, ABCA1, UBN1, POU2F2, USP25, RTN4, SRF, FMR1, EIF4G2,
CERK, MBNL3, FOXP4, RAB18, GNA13, TCEAL8, AC087721.2, SNX1, CD164, YIPF5, NFIB, BCCIP, ITGAV, FUBP3, CRTC3, EMC2, AC073508.2, CCND1, AC118553.2, GOLGB1, DST, AC091551.1, DUSP16, SIK2, CD59,
RBM15B, MED21, ZNF664, MRPL42, GOLGA8A, METAP1, NECAB1, ARL6IP6, DGKE, RAD18, NEDD4, SYNJ1, CLN8, TNKS, PDS5B, ADAMTS6, SRSF10, CELSR3, ATG4C, E2F5, TNFRSF11B, SIAH2, NIPBL, OLR1, ITGA6,
RYBP, RABAC1, APLN, MN1, RASAL2, RNF41, PCDH18, NEK6, UGT8, RC3H2, CNTN2, IL6ST, ARHGEF7, KHSRP, BRD10, MYO5A, SYPL1, CYCS, TBL1XR1, UBE2G2, CERS6, MRPL19, PAPOLA, GATAD1, IL17RD,
GAD2, CRIM1, TMX4, MAP1LC3B, KBTBD2, VKORC1L1, ZFP36L1, MME, CSNK1G1, PPT1, SMC5, TGFBR2, RICTOR, FBXO45, GOLGA7, GRB10, NEFL, SHANK3, CEACAM6, NCAN, GRSF1, ATG14, NUSAP1, GM2A, AP1S3,
NFAT5, UBE2Z, STARD7, DMTN, TPT1, TMEM248, GLRX3, SRPRB, MEX3D, CTPS2, KCTD15, ALDH5A1, MAP4K3, IRS2, SLC1A5, EPDR1, UBAC2, MTDH, ANO6, WDR11, COPS2, TMX3, NBEA, PMEPA1, BMP7,
WEE1, ACBD3, DAZAP2, CREB1, SEC62, MTMR2, BACH2, WASL, SLC48A1, RAB7A, SULF2, SLC33A1, CCSAP, ARID3B, MIGA1, PGM2L1, CHST15, CDH11, NDRG1, DENND1B, ZNF813, DIP2B, SVEP1, CHTOP, PIGM,
AQP4, DENR, FAM169A, BICRA, EIF5, MYC, NDC1, FRMD6, TP53INP1, ACTB, P2RX5-TAX1BP3, LNPK, NTRK2, DAB2, ANKRD10, PGM5, USF3, TRIM37, NPTXR, PRDM1, RIOK3, WDR77, AGL, TRAPPC8, CCDC117,
PUDP, SLC9D1, PEG10, GPAM, BECN1, VPS13B, MAP3K2, THBD, LIMD1, TMEM123, ZNF587, SBF2, CDKN1B, C1GALT1, QSER1, PPP1CB, TRIM65, CA2, MLLT6, VPS39, CD80, STC1, GFAP, CCND2, ZNF618,
TP53I11, PIK3C2A, IPO11, NKAPD1, IL24, MTFR1, CPEB3, SYT4, PXDN, RBM4, ZNF138, TIMM10B, TAX1BP1, RAB35, NPEPPS, ENC1, ACSL6, GOLM1, MRPL3, MTURN, UBA6, EPAS1, ITSN2, WDR36, C5orf24,
NUS1, PRNP, PBRM1, RFC5, MSL1, UFL1, CTSB, PDCD1LG2, EPB41L3, ZNF765, PYGO1, PUS7L, MMRN1, APTX, CTR9, PHIP, CSRNP2, ST8SIA3, PRICKLE1, SUMF2, SRP9, MMP2, SUCO, TMEM184C, ZNF761,
SYNPR, STAG2, RAB3D, GABPB2, SMAD4, METTL9, OTULINL, PNRC2, RBAK, RAPH1, NOP2, PKIA, GABRG1, COL4A6, MIB1, ASXL3, ANGPTL2, PRPF3, AUP1

microRNA: hsa-miR-758-3p
